GO term: regulation of integrin biosynthetic process
Species: Mus musculus
Database: Gene Ontology annotations
Description: Any process that modulates the frequency, rate or extent of the chemical reactions and pathways resulting in the formation of integrins.
Identifier: GO:0045113
Synonyms: regulation of integrin anabolism; regulation of integrin biosynthesis; regulation of integrin formation; regulation of integrin synthesis
Parent terms: is a regulation of macromolecule biosynthetic process
Regulates: regulates integrin biosynthetic process
Child terms with annotated genes: negative regulation of integrin biosynthetic process (1); positive regulation of integrin biosynthetic process (3)
Aspect: biological process
Evidence codes: IMP mutant phenotype

Genes annotated directly (1):
- S100a9 (S100 calcium binding protein A9 (calgranulin B)): acts upstream of or within, IMP PMID:12529407

Further genes annotated to more specific terms (4):
- Ar (androgen receptor)
- Nox1 (NADPH oxidase 1)
- Tgfb2 (transforming growth factor, beta 2)
- Tmeff2 (transmembrane protein with EGF-like and two follistatin-like domains 2)
